Organism: Xenopus laevis
Source: Alliance of Genome Resources disease annotations
Evidence codes: IEA electronic annotation

Associated genes (2):
- myl11.L (myosin light chain 11 L homeolog): implicated via orthology, IEA based on MYL11 (Hsa)
- myl11.S (myosin light chain 11 S homeolog): implicated via orthology, IEA based on MYL11 (Hsa)

Disease: distal arthrogryposis type 1C
A distal arthrogryposis type 1 characterized by congenital contractures, scoliosis, and short stature that has material basis in heterozygous or homozygous mutation in the MYLPF gene on chromosome 16p11.2.
Identifier: DOID:0112190
Synonyms: DA1C
Parent terms: is a autosomal genetic disease; is a distal arthrogryposis type 1
